Structure: tongue intrinsic muscle transverse component
Species: Mus musculus
Database: Alliance of Genome Resources curated wild-type expression
Identifier: EMAPA:18281
Parent terms: part of tongue intrinsic muscle
Aspect: anatomical structure

Genes expressed here (6):
- Chrnd (cholinergic receptor, nicotinic, delta polypeptide): (TS25, immunohistochemistry) PMID:11926244
- Gpx7 (glutathione peroxidase 7): (TS23, RNA in situ) PMID:21267068
- Mospd1 (motile sperm domain containing 1): (TS23, RNA in situ) PMID:21267068
- Prkd3 (protein kinase D3): (TS24, immunohistochemistry) PMID:18439271
- Pygm (muscle glycogen phosphorylase): (TS23, RNA in situ) PMID:21267068
- Tmem14c (transmembrane protein 14C): (TS23, RNA in situ) PMID:21267068
